Transcription factor: ZNF442 (zinc finger protein 442)
Species: Homo sapiens
Database: ChEA3 tissue library, prostate
Content: genes co-expressed with the factor in samples of this tissue

Co-expressed genes (300):
CTD-2311M21.2, NPAP1, IGFL4, FBXO24, EPC1, ASPA, CCDC171, ZNF345, CTD-2554C21.2, AP000769.1, RP11-453N18.1, POU5F2, ZNF611, ADGRE2, BMS1P1, ZNF154, ZNF280D, RP11-484L7.2, NOTCH2NLA, ZNF529, HLA-L, WHAMMP3, ADAM32, DISC1, SPATA17,
GTF2IP7, SBF2, IRAK3, SIGLEC10, DELEC1, ZNF383, LCN15, TIGD1, RRN3P1, SPATA6L, ZDHHC15, SLC35A3, AC000367.1, TMC2, ABRAXAS1, CTD-2245F17.3, LINC00680, EVI5, PARP8, SCIMP, AC156455.2, B4GALNT2, TEX9, RP5-1063M23.3, RP11-646I6.3,
PRDM5, EFCAB6, TIMM23B, TTC34, USP6NL, FCRL5, ABCA9, ZFP14, CHP2, CCDC30, AP3B2, ZNF19, RP11-568K15.1, AC002429.5, TPTE2P2, DET1, LILRB1, RP11-308D16.2, FMO5, EFHC1, SLFN12L, LHFPL5, CCDC32, ZNF470, XKR4,
POLR1HASP, TMEM236, ADH4, ZNF555, NXNL2, TPH2, ADRB3, FAM153B, THAP6, FAM47E, SUGT1, LRRC74B, CTCFL, ZNF626, CCDC169, ACTR3C, NANOG, HSD17B2, OLA1P3, ZNF225, TSPAN10, ERVW-1, C2orf92, TRAPPC3L, ZNF333,
ZNF773, WHAMMP2, DYNAP, ZNF790, ZNF347, DDHD1, LRP2BP, ZNF891, ZNF283, ZNF493, ZNF429, SLC25A53, DNAL1, SERPINA10, ZNF37A, RP11-586D19.1, AP002962.1, CHMP1B2P, AGO3, RP11-353N4.5, ZNF564, PCBP3, SLC1A6, KIAA0825, SLITRK5,
ARHGAP15, FRRS1L, ZNF382, ZNF670-ZNF695, KLF8, TPTEP1, CYP46A1, ZNF37BP, KLHL6, PRDM7, KIF27, CC2D2B, ZNF430, METTL15, ZNF549, RP11-726G1.1, CFL1P1, POC1B, HLA-DQA1, ESRRG, LRRC37BP1, LRRC37B, KRABD5, PUS7L, GALR1,
USP49, ASB4, RP11-705C15.2, RP11-226E21.4, TIAM2, GDAP2, MYO9A, ZNF506, TPRXL, PCDHA4, CDH6, CACNB2, CECR7, ZNF233, DIP2C-AS1, TESPA1, ZNF774, ZNF546, IFT38, ABCA6, C12orf76, RP11-111M22.2, RP11-504P24.3, INO80D, MBD5,
ALG14, HAPSTR1, ATAD2B, CAPS2, NBPF9, RP11-9J18.1, ZNF44, EPPIN, AC007326.1, NOPCHAP1, PGBD4, SHC4, ZNF813, DLEU1, HYCC2, GANC, KCNV1, OAZ3, TAOK1, ZNF667, PPP2R2B, SZT2, DMAC2L, CFAP221, SLC22A25,
ZNF141, SUZ12P1, FAM221A, RP11-15J10.8, FAM227A, RYR3, TBCK, TET2, SLC14A2, RGR, CUBN, RP11-307A17.2, PXYLP1, ZNF674, C12orf60, SYNE3, EYS, GPR137C, ALG11, CTD-2026D20.3, ESR2, MDM4, ITK, FGGY, FAM186A,
SFT2D2, KIAA2012, SMG1, SPEF2, KCNJ13, DRC8, TET1, SLC71A3P, GADL1, MAGI2, EPB41L4A, INTS6, PDE6A, ZNF124, ZNF200, CROCCP3, FBXO15, ZNF431, CTD-3088G3.8, ODF2L, ZNF101, CFAP97D1, ZNF26, NBPF19, LIN28A,
ACSBG1, CHFR, LILRB4, IKZF3, MTO1, UBE2Q2P2, BBIP1, SCN1A, IRAK1BP1, KCNN3, SHE, NHLRC2, CCDC148, NSUN6, RABGAP1L, SMIM8, FRK, LCLAT1, RP11-252A24.2, EFCAB3, RPAP2, TCEANC2, NBPF3, OPRM1, C5AR2,
MACROD2, GPLD1, IGSF6, FBXL20, FAM153CP, MACF1, BEAN1, DCDC1, RP11-454F8.2, SYT15, CA5B, ZNF519, TEX35, CCDC122, P2RX7, ZNF568, PLEKHA5, CYB5R5, HYKK, TAC4, ZC3H6, RUFY2, SLC16A7, AC024560.3, CD163
